KCNC3 (Homo sapiens): relations recorded in MSigDB transcription factor motif sets

KCNC3 has its expression controlled by GCM1; MAZ; SP1.